arginine catabolic process to glutamate (GO:0019544)
Drosophila melanogaster, FlyEnrichr library GO Biological Process GeneRIF Predicted zscore

Set type: genes predicted for the term from their co-expression with genes already linked to it

Genes (45):
ago, asl, asp, Cdc6, Cdk2, Cenp-C, CG6927, CoRest, Cp190, Cul1, CycA, CycE, dup, elg1, Grip71, gwl, Hmr, lok, mbt, Mcm10, Mcm2, mod(mdg4), msl-1, Nek2, nito,
Nop60B, otu, pbl, Pcl, phr6-4, polo, polybromo, rig, Rox8, Sas-4, Sfmbt, smg, spd-2, srl, Top1, tor, Tudor-SN, wisp, woc, yem
